Epilepsy
Homo sapiens, Harmonizome dataset HuGE Navigator Gene-Phenotype Associations

A brain disease that is characterized by the occurrance of at least two unprovoked seizures resulting from a persistent epileptogenic abnormality of the brain that is able to spontaneously generate paroxysmal activity and typically manifested by sudden brief episodes of altered or diminished consciousness, involuntary movements, or convulsions. (Human Disease Ontology, DOID_1826)

Set type: phenotype
Association: gene-phenotype associations by automated GWAS curation
Measurement: genetic association by text-mining

Genes (159):
ABAT, ABCB1, ABCB4, ABCC2, ABCC5, ABCG2, ALDH5A1, ANKK1, AP3M2, APOE, ARHGAP11B, ARHGEF9, BAG6, BDNF, CACNA1G, CAMSAP2, CBS, CCL2, CD40, CD40LG, CDKL5, CHD2, CHRNA4, CHRNB2, CLCN1,
CLCN2, CLCN3, CLCN4, CLCN5, CLCN6, CLCN7, CNTNAP2, COMT, CPS1, CSTB, CYP1A1, CYP1A2, CYP2A6, CYP2B6, CYP2C19, CYP2C8, CYP2C9, CYP2D6, CYP3A4, CYP3A5, DBH, DHFR, EPHX1, F2, F5,
FABP2, FAS, FOXG1, GABBR1, GABRA1, GABRA2, GABRA3, GABRA4, GABRA5, GABRA6, GABRB2, GABRG2, GABRR2, GLRA1, GLRB, GOLGA8H, GRIK2, GRIN2B, GSTA4, GSTM1, GSTT1, HEPACAM, HLA-A, HLA-B, HLA-C,
HLA-DRB1, HNF4A, IDH1, IL1A, IL1B, IL6, KCNAB1, KCNH2, KCNJ10, KCNJ3, KCNMB4, KCNQ1, KCNQ2, KCNQ3, KCTD7, LGI1, MECP2, MFSD8, MICA, MMP2, MT-CYB, MTHFD1, MTHFR, MTR, MTRR,
NAGS, NAT2, NOS2, NR1I2, NRXN1, PCDH19, PGP, PHOX2B, PNPO, POLG, PTEN, PTPRD, RALBP1, RELN, RNF213, SCN1A, SCN1B, SCN2A, SCN2B, SCN3A, SCN5A, SCN8A, SCN9A, SHMT1, SLC17A8,
SLC1A1, SLC1A2, SLC2A1, SLC6A1, SLC6A11, SLC6A4, SLC6A5, SMS, SNAP25, SOD2, STX1A, STXBP1, SV2A, SV2B, SV2C, SYN2, SYNGAP1, SYT1, TAP1, TCN2, TLR4, TNF, TPP1, TSC1, TSC2,
UGT1A1, UGT1A3, UGT1A4, UGT1A6, UGT1A9, UGT2B7, VAMP2, VDR, VRK2
